Set: protein glycosylation in endoplasmic reticulum (GO:0033577)
Species: Danio rerio
Database: FishEnrichr library GO Biological Process GeneRIF Predicted zscore
Set type: genes predicted for the term from their co-expression with genes already linked to it

Genes (101):
- f10 (coagulation factor X)
- cd2ap (CD2 associated protein)
- rps19 (ribosomal protein S19)
- ihha (Indian hedgehog signaling molecule a)
- tnfb (tumor necrosis factor b (TNF superfamily, member 2))
- dio1 (iodothyronine deiodinase 1)
- gamt (guanidinoacetate N-methyltransferase)
- ephb4b (eph receptor B4b)
- slc16a7 (solute carrier family 16 member 7)
- mpeg1.1 (macrophage expressed 1, tandem duplicate 1)
- met (MET proto-oncogene, receptor tyrosine kinase)
- gpx4b (glutathione peroxidase 4b)
- cat (catalase)
- fzd2 (frizzled class receptor 2)
- manf (mesencephalic astrocyte-derived neurotrophic factor)
- slc31a1 (solute carrier family 31 member 1)
- ak2 (adenylate kinase 2)
- igf2b (insulin like growth factor 2b)
- tm4sf5 (transmembrane 4 L six family member 5)
- hamp (hepcidin antimicrobial peptide)
- p2rx4a (purinergic receptor P2X, ligand-gated ion channel, 4a)
- cyp3a65 (cytochrome P450, family 3, subfamily A, polypeptide 65)
- mthfd1b (methylenetetrahydrofolate dehydrogenase (NADP+ dependent) 1b)
- apoa4b.1 (apolipoprotein A4 b, tandem duplicate 1)
- mitfa (melanocyte inducing transcription factor a)
- rpl22 (ribosomal protein L22)
- gja4 (gap junction protein alpha 4)
- havcr1 (hepatitis A virus cellular receptor 1)
- cd36 (CD36 molecule (CD36 blood group))
- cd164 (CD164 molecule, sialomucin)
- ezra (ezrin a)
- tnfrsf1a (tumor necrosis factor receptor superfamily, member 1a)
- hmox1a (heme oxygenase 1a)
- ifi30a (IFI30 lysosomal thiol reductase a)
- eepd1 (endonuclease/exonuclease/phosphatase family domain containing 1)
- igfbp2a (insulin like growth factor binding protein 2a)
- enpp1 (ectonucleotide pyrophosphatase/phosphodiesterase 1)
- rgs2 (regulator of G protein signaling 2)
- tfr2 (transferrin receptor 2)
- optn (optineurin)
- slc7a7 (solute carrier family 7 member 7)
- slco1d1 (solute carrier organic anion transporter family, member 1D1)
- elovl2 (ELOVL fatty acid elongase 2)
- pitpnaa (phosphatidylinositol transfer protein, alpha a)
- aldh1l1 (aldehyde dehydrogenase 1 family, member L1)
- ush1c (Usher syndrome 1C)
- cdo1 (cysteine dioxygenase, type I)
- gba2 (glucosylceramidase beta 2)
- pmaip1 (phorbol-12-myristate-13-acetate-induced protein 1)
- gadd45aa (growth arrest and DNA damage inducible alpha a)
- gpx4a (glutathione peroxidase 4a)
- atp6v0ca (ATPase H+ transporting V0 subunit ca)
- cxcl8b.1 (C-X-C motif chemokine ligand 8b, tandem duplicate 1)
- osbpl2b (oxysterol binding protein-like 2b)
- slc45a2 (solute carrier family 45 member 2)
- eif3ha (eukaryotic translation initiation factor 3, subunit H, a)
- ctsba (cathepsin Ba)
- hsd17b4 (hydroxysteroid 17-beta dehydrogenase 4)
- tfa (transferrin-a)
- slc25a25a (solute carrier family 25 member 25a)
- abcc4 (ATP binding cassette subfamily C member 4 (PEL blood group))
- leg1.1 (liver-enriched gene 1, tandem duplicate 1)
- cnpy1 (canopy FGF signaling regulator 1)
- pllp (plasmolipin)
- shbg (sex hormone-binding globulin)
- nme2b.1 (NME/NM23 nucleoside diphosphate kinase 2b, tandem duplicate 1)
- fabp1b.1 (fatty acid binding protein 1b, tandem duplicate 1)
- il4r.1 (interleukin 4 receptor, tandem duplicate 1)
- csf3a (colony stimulating factor 3 (granulocyte) a)
- fabp2 (fatty acid binding protein 2, intestinal)
- angptl3 (angiopoietin like 3)
- rpl36 (ribosomal protein L36)
- nherf1a (NHERF family PDZ scaffold protein 1a)
- tm4sf4 (transmembrane 4 L six family member 4)
- pmela (premelanosome protein a)
- furina (furin, paired basic amino acid cleaving enzyme a)
- cebpa (CCAAT enhancer binding protein alpha)
- ddit3 (DNA damage inducible transcript 3)
- leg1.2 (liver-enriched gene 1, tandem duplicate 2)
- rab1ab (RAB1A, member RAS oncogene family b)
- swap70b (switching B cell complex subunit SWAP70b)
- tmsb4x (thymosin beta 4 X-linked)
- ptpn6 (protein tyrosine phosphatase non-receptor type 6)
- jdp2b (Jun dimerization protein 2b)
- klf6a (KLF transcription factor 6a)
- sdc2 (syndecan 2)
- agt (angiotensinogen)
- slc34a2a (solute carrier family 34 member 2a)
- pgrmc1 (progesterone receptor membrane component 1)
- mafba (MAF bZIP transcription factor Ba)
- trpv1 (transient receptor potential cation channel, subfamily V, member 1)
- dio2 (iodothyronine deiodinase 2)
- slc24a5 (solute carrier family 24 member 5)
- lyn (LYN proto-oncogene, Src family tyrosine kinase)
- cldn15lb (claudin 15-like b)
- entpd1 (ectonucleoside triphosphate diphosphohydrolase 1)
- esr2b (estrogen receptor 2b)
- foxa2 (forkhead box A2)
- igfbp1a (insulin like growth factor binding protein 1a)
- myo1b (myosin IB)
- cxcl8a (C-X-C motif chemokine ligand 8a)
